Organism: Caenorhabditis elegans
Source: Gene Ontology annotations
Aspect: biological process
Evidence codes: IBA biological aspect of ancestor

Genes annotated directly (2):
- metr-1 (putative methionine synthase): involved in, IBA
- mel-32 (Serine hydroxymethyltransferase): involved in, IBA

Further genes annotated to more specific terms (7):
alh-3, cat-4, dao-3, dhfr-1, K07E3.4, mthf-1, Y106G6E.4

GO term: tetrahydrofolate metabolic process
The chemical reactions and pathways involving tetrahydrofolate, 5,6,7,8-tetrahydrofolic acid, a folate derivative bearing additional hydrogens on the pterin group.
Identifier: GO:0046653
Synonyms: tetrahydrofolate metabolism
Parent terms: is a folic acid-containing compound metabolic process
Child terms with annotated genes: 10-formyltetrahydrofolate metabolic process (1); tetrahydrofolate biosynthetic process (7)
